alternating exotropia
Homo sapiens, Rat Genome Database disease ontology annotations

Identifier: DOID:1142
Parent terms: is a exotropia
Evidence codes: IAGP association of genotype and phenotype

Genes annotated directly (3):
- MTOR (mechanistic target of rapamycin kinase): IAGP from ClinVar PMID:25741868
- RNU4-2 (RNA, U4 small nuclear 2): IAGP from ClinVar PMID:25741868
- TUSC3 (tumor suppressor candidate 3): IAGP from ClinVar PMID:25741868
